Organism: Mus musculus
Source: TFLink, small- and large-scale evidence (part 5 of 6)

Targets, continued:
Lamp5, Kif2c, Slc6a8, Gpbar1, Ctsz, Zfp324, Vcpkmt, Calhm1, Arid3c, Prpf6, Cbx7, Fgf3, Nampt, Pold1, Dnajc11, Frmd4a, Bcl10, Kat14, Prr23a3, Hsd17b12, Fkbp11, Dennd2d, Pla2g4f, Wrnip1, 5730596B20Rik,
Des, Prelp, Nell1, Dut, Spaar, Psmd11, Mrpl46, Pstk, Ggct, Sh2d3c, Med22, Lysmd1, Zfp157, Slc24a3, Zfp146, Cdc42ep5, Gucy1a2, Rskr, Spats1, Myl6, Ice1, Itga4, Apol10b, Tgfa, Fam151a,
Tex19.2, Maip1, Heca, Zc3h7a, Rragc, Gm19684, Slc10a6, Oosp1, Ttc36, Hif3a, Rnpep, Rab2b, Ttll4, Gtf2e2, Lrit2, Pfdn5, Ndnf, Jun, Hspa12b, Camkmt, Tdp2, Pex26, Cpne1, Cep68, Slc18b1,
Veph1, Dcaf17, Klhl8, Or8b37, Or8g50, Fbxo36, Taok3, Gm11115, Alg10, Srprb, Tvp23b, Pex1, Il33, Chrac1, Abt1, Smim26, Polr2f, Mob4, Golga5, Gabarapl2, Armc12, Cabp7, Prdm4, Drd5, Ola1,
Ddx49, Mtfp1, Pcdh19, Aspa, Klhl29, Dusp10, Upk3a, Pink1, Scyl3, Cetn3, Mcm2, Zfp358, Dhfr, Or6c213, Otop3, Prkd2, Primpol, Nek6, Tmem233, Dhx34, Slc9a1, Ipcef1, Gm17545, Cdpf1, Rhou,
Pcdhb12, Mtco1, Gabpb1, Psmb11, Itga3, Cd320, Hnrnph3, Fam53c, Niban1, Depdc7, Gm28038, Btk, Impa2, Apod, Bbox1, Fblim1, Tubgcp4, Sat2, Cfap126, Tirap, Bckdha, Itgb2l, Cdkl4, Rfc3, Ino80,
Ncan, Bub3, Atf2, Mdga2, Zfp619, Chmp7, Taldo1, Gm10642, Ppfibp1, Gkn1, Ado, Sptssa, Rras2, Slc10a7, Cd300ld, Aco1, Ighv5-8, Tti1, Slc7a6, Gm11444, Sctr, Cpsf4, Tle1, Cmtm2a, Nmnat2,
Nanos2, Cdkn1b, Idua, Itga8, Gbp6, Gtsf2, Ankrd16, Jaml, Nxpe4, Lst1, Cmtm6, Foxf1, Plod1, Trpm6, Clip4, Ppp4r2, Nt5dc2, Entrep3, Fam90a1b, Gm20834, Cdc34, Rfx2, Thada, Ube2s, Ntf3,
Onecut1, Kcnb1, Sema3b, Slc5a10, Tsc22d2, Prkcz, Irf2bpl, Cacna1h, Smim24, Ptprj, Fam185a, Herc3, Tfb1m, Rcl1, Vps4b, Slc39a6, Tmigd1, Tspyl2, Flot1, Tmem62, Mx1, Nox1, Psmc4, Ankrd54, Ing2,
Otud5, Rchy1, Trpc6, Zfp964, Vapa, F2r, Thap4, Sc5d, Cypt12, Cyp2c50, Ankmy2, Gfus, Zyg11b, Ctsg, Fgf11, Plk4, Tbx5, Mastl, Cd19, Srd5a1, Cyp2j7, Hspa1l, Iqub, Lrrc23, Prpf31,
Zfp988, Abca7, Glra4, Sgsm1, Gm10722, Supt7l, Gpr174, Pcdh11x, Zc3h18, Cdyl2, Dynll2, Vmn2r85, U2af1l4, Stt3b, Or5an10, Wdr70, Gnat1, Il2rb, Ube2v1, Ifit1bl1, B3galt5, Pprc1, Abcc3, Sprr1a, Clec4g,
Mmp12, Daam2, Spc25, Dedd, Trim30d, Vmn1r21, H2ac10, Txlng, Stap2, Pdk1, Tnik, Tmem54, Trim80, Nav1, Hrob, Xrcc2, Or51k2, Osbpl9, Pde7a, Gpr65, Kndc1, Wdr38, Prxl2a, Mdfic2, Mfsd8,
Rexo5, Atpaf1, Or10q1b, Grm3, Tbc1d9, Nub1, A4gnt, Rbms2, Strip1, Cdc14a, Ptch1, Necap1, Traf3ip2, Drgx, Slc7a1, Tmem131, Rasl10a, Ighd1-1, Ctsd, Sfxn4, Ptpn13, Ccdc88b, Ggt5, Il20ra, Epb41l2,
Llgl1, Clk3, Ighv8-2, Hmgb4, Anapc11, Ffar2, Il17f, Mthfd2, Dusp6, Ces1g, Drc3, Suclg1, Klhdc9, Fam219a, Lekr1, Ankrd69, Nudt4, Aph1b, Slc12a7, Acvr1c, Rev1, Pop1, Rps7, Bok, Fam163b,
Tada3, Dlx1, Shank1, Szt2, Fam111a, Nkx2-5, Ptpn23, Cxcr2, 5730522E02Rik, Ggps1, Snx12, Map3k19, Tas2r129, Hsf2bp, Rsph6a, Rnf11, Cryzl1, Glis2, Magix, Ppara, Chmp5, G430095P16Rik, Isoc1, Cnppd1, Meis1,
Dpagt1, Myh7b, Il21, Dnajc5, Nemp1, Il11ra1, Kcnh7, Adora3, Fam117a, Tafa4, Polg, Or1e16, Ppil4, Potefam1, Cd99l2, Psrc1, Wdsub1, Blzf1, Trhr, Gm5141, Or12e8, 2010109A12Rik, Faap20, Rac2, Fam78b,
Pcdhb16, Pno1, Mest, Klhdc4, Mtrf1, Sox7, Hdgfl2, Aif1, Wdcp, Relb, Stk24, Ubxn1, Oga, Siva1, H2-T3, Mettl27, Xrcc5, Slc23a1, Kmt2d, Bri3bp, Nr4a2, Nadsyn1, Plekho2, Oat, Ptdss2,
Wipi2, Spag4, Rnf130, Lrrc38, Myh7, Efr3a, Btnl9, Snca, B430218F22Rik, Efcc1, Fzd2, Dmrta1, Exosc8, Gm8113, Trbv17, Lbhd1, Rab33a, Gnrhr, Cdc42se2, Nhs, Piga, Mybpc3, 4931422A03Rik, Syt9, Kif6,
Clu, Arhgap24, Gm13278, Rhob, Defb3, Eif3f, Setd1b, Lrsam1, Mid2, Odad2, Syngr2, Lvrn, Nup133, Ttc24, Pdcd7, Fez1, Ildr2, Dlg3, Fanci, Mael, Sox13, Rpusd3, Or10ak16, Mmp19, Lgi1,
C730034F03Rik, Acot12, Mr1, Slc30a10, Pura, Zmat5, Arl6ip6, Prelid3b, Foxs1, C2cd4c, Nrg4, 2610008E11Rik, Cyb5r3, Pabir3, Cpne8, Rubcn, Rbmxl1, Brsk1, Aim2, Nrde2, Mdk, Rpusd4, Or7a41, Dnah6, Atpsckmt,
Fam20c, Adgrb3, Prc1, 6430550D23Rik, Elovl4, Snapin, Rnf214, Msc, Kcnf1, Tysnd1, Dnaaf8, Tada2b, Parp8, Adpgk, Nmrk1, Trp73, Inhbb, Tmem89, Kcna1, Shisa3, Klhl32, Gm12258, Hoxb8, BC048679, Traj4,
Rnf31, Gipc1, Kank3, Mcidas, Crebzf, Fkbp14, Ces2a, Mrpl40, Frmd6, Adamts6, Met, Adcy3, Trem3, 1700109H08Rik, Ptpn6, Clip1, Pkp1, Ccdc116, Stra8, Lrrc74b, Trdmt1, Serpine1, Ints12, Gm10797, Akr7a5,
Slc11a1, Mphosph10, Hyal2, Hspa2, Gmeb2, Hikeshi, Tnfrsf21, Ppp1r35, Atp6v0e2, Rhox13, Depp1, Commd1, Ube3d, Or5t7, E4f1, Abcd3, Mcoln3, Gtf2a1l, Upk2, Bsnd, Milr1, Gm10961, Ighv1-55, Septin3, Lsm14a,
Fam13a, Srrm2, Ca10, Trim71, Plcb2, Cdh13, Dnaaf11, Slitrk6, Arid1b, Magea14, Ssmem1, Sycp2l, Npm1, Sphkap, Acbd3, Zfp866, Rbm12, Ugt1a1, Chmp1b2, Chd7, Scgb2a2, H2-Q6, Ube2r2, Synj1, Faim2,
Casp8ap2, Hnrnpul2, Amn, Cmtm7, Ppp2r2c, Krtcap2, Ap1m2, Ccr4, Tmem9, Tmem165, Lonrf3, Sprr2e, Saxo6, Cenpm, Tdrd9, Ccdc42, Gm13030, Eif4a1, C1qtnf5, Cfap299, Cnih3, Ewsr1, Ptges3, Prdm2, Slit2,
Kif3b, Sema3g, Acy3, Rab43, Vmn2r98, Steap3, Il22ra1, Gstcd, Or7g28, Adam2, Epdr1, Mnd1, Tbx18, Mtnd6, Ddx4, Cndp1, 4930404H24Rik, Mlph, Slc19a1, Prox1, Sh2d1b2, Ppp1r14bl, Slc68a1, Ctc1, Oser1,
Dnah9, Cpne2, Plekhd1, Micu3, Gstm2, Cfap53, Hells, Speg, Mtus1, Sqstm1, Trabd2b, Or5d16, Hjv, Cyb5r4, Pld1, Ebag9, Lrp4, Zfp944, Nhp2, Nat8, Tex264, Stam, Zfp936, Cep43, Scarf2,
Agbl3, Tusc2, Adam12, Klhl28, Rwdd2b, Pcdhb15, Ankrd6, Wfdc15b, Cep89, Pcdh12, Arhgap30, Sec13, Sva, Trmt5, Or4c12, Or14j3, Lmf2, Ca12, Smdt1, Ppp6r2, Or2at1, Zfp438, Myrfl, Nudt12, Pef1,
Fbln1, Ptrh1, Il1rapl2, Phactr4, Dnajc19, Bend6, Tmem95, Fbxo22, Plac1, Lgals9, Or52b3, Marchf5, Crtc3, Cdk7, Atrx, Prss12, Iyd, Mtarc2, Etfdh, Trip12, Tmem260, Hus1, Zfp418, Klhl11, Nckap1,
Susd6, Tcf12, Msantd3, Zfp114, Ndufaf5, Ccdc192, Stim2, Shisal2a, Tmem255b, Chst9, Tpst2, Lhfpl5, Fkbp4, Or9g4b, Tmem253, Vnn1, Tppp3, Msx3, Abhd10, Samd11, Frat1, Mybbp1a, Apol7c, Pcmtd2, Apeh,
Ninj1, Clptm1l, Krt7, Cdk14, Coq8b, Slc36a2, Il34, Ripor2, Hbq1a, Kcnj1, 4930442H23Rik, Vegfa, Tle5, Nudcd1, Miga1, Tmem80, Gpatch2l, Or11h4b, Pip5kl1, Vmn1r214, Irf2, Scml4, Ugt1a6a, Fsd1, Mgat4f,
Lrp8, Zfp932, Slfn2, Hivep2, Lrrfip2, Gnaq, Naxe, Scnm1, Plpp5, Kbtbd8, Ifi203, Gdf11, Urm1, Gm17606, Patl2, Gm11060, Tmed1, Gpatch11, Syn3, Tbccd1, Ap3m1, Gm1968, Gjb3, Uqcrb, Procr,
Bmerb1, Myo3a, Pdgfrl, Gm21976, Mptx2, Csf1, Mak, Xirp2, Igkv1-132, Hspa14, Vmn1r82, Adcy4, Gata5, Acacb, Dph7, Wdfy2, Bcl6b, Parn, Fcgr1, Mndal, Or5al6, Cebpg, Zscan26, Tex12, Sstr3,
Clec2l, Adcy5, Gm11111, Togaram2, Asxl2, Slc35g2, Dnajc4, Krtap27-1, Ugdh, Or51l4, Haus5, Cyp3a16, Fes, Zfp830, Pah, Cimip2c, Edn2, Gas2, Or1j10, Serpine3, Timm21, Cox16, Atf4, Map1s, Dpyd,
Gmip, Or4c101, Naa16, Hadha, Zfp933, Cyren, Cadm1, Ffar4, Calhm2, Psmd14, Plcd4, Gusb, Rbm6, Prpf8, Lasp1, Aldh6a1, Scrt1, Zbtb17, Trim10, Pnldc1, Syt17, Clec2d, Alms1, Zfp748, Snd1,
Nfat5, Snrnp25, 2610028H24Rik, Acot5, AU041133, Gm21981, Capn7, Decr1, Rhoq, Ticam2, Aplf, Jmjd7, Igkc, Slc25a40, Myo5c, Setdb2, Mios, Zfp759, Upf2, Pitrm1, Tufm, Mettl6, Pyroxd1, Syt15, Eif2b2,
Enho, Cdk8, Ripk3, Rasl10b, Dynap, Dusp19, Dcaf12l2, Pawr, Nav3, Trp53, Tent5c, Scgb1c1, Nfxl1, P2rx2, Zfp36l1, Tshz1, Scn8a, Srd5a2, C5ar2, Lemd3, Akap7, Epas1, Gm10644, Gtf3c4, Foxe3,
Lrrc55, Rgs21, Mtarc1, P2ry10, Sult2a8, Abhd12, Klra7, Zfp60, Ehd4, Cd47, Or9q1, Esf1, Pdzd9, Pip4p1, Nxph2, Snf8, Rcor2, Ccdc183, Gdnf, Lrrc47, Bbc3, Zcchc18, Il17rc, Arpp19, Pdzd8,
Atg13, Epb41l4a, Ceacam18, Irf2bp1, Arhgef10l, Klc1, Serpinb8, Rfxank, Rpn2, Echdc1, Parp4, Zbtb2, Aph1a, Rbp2, Dhx38, Slc39a1, Mymx, Ticam1, Lancl1, Zfp219, Zfp951, Rasd2, Rmp64, H2-DMb2, Tnfrsf1a,
Trav8d-1, Srl, Zfp521, Or4b12, Rpl3, Adamts16, Rpap2, Cela3b, 1700102P08Rik, Ap4s1, Gm6658, Ermap, Unc79, Acsl1, Slc4a4, Vps28, Defb11, Atp6v1c1, Pan3, Slf1, Apoc2, Rad21l, Cdhr2, Zfp36, Oaz1,
Mindy1, Hsd3b6, Spin2c, Plpp4, Gm26965, Ssrp1, Ndufv3, Mcfd2, Trgc4, Mef2d, Abtb3, Srsf7, Lcat, Pdxdc1, Gm20708, Fam114a1, Chac2, Gprasp1, Rarg, Tex44, Nlrc5, Or13a26, Sap25, Anxa2r2, Svep1,
Cdip1, Gli1, Ano4, Or1ak2, Unc119b, Sema6d, Abhd16a, Gm37240, Zeb1, Slc22a12, Alkbh3, Smap2, Phf3, Gucy2e, Pxylp1, Traj52, Ereg, Ell3, Med15, Zfp40, Satb1, Cd38, Ppid, Fstl4, Suv39h2,
Trp53i13, Ak3, Elapor2, Trpa1, Uqcc1, Crat, Tmem184c, Rab11fip2, Uggt2, Ints11, Or52ad1, Cd93, Tmem182, Mrps11, Smim45, Vmn1r236, Psma8, Fbxl12, Entpd2, Clmn, Ndufa9, Fmr1, Gamt, Fam89b, Sned1,
Gpx4, Tbl1x, Cdh18, Gm10549, Pdcd4, Tmed5, Hepacam, Leg1, Lhx5, Slc30a2, Abhd8, Tec, Kcnj8, Prss35, Elp5, Klrb1a, Ankrd42, Zfp524, Smpdl3a, Oxt, Gpr63, Defb2, Dnajc1, Ghr, Pkd2,
Nr2e1, Pnma8a, Tas1r1, Gps2, Tnnc1, Muc20, Crct1, Ccdc126, Dnaaf6, Slc9a4, Fggy, Zfp606, Tmt1a3, Limd2, Zfp341, Ccar1, Plpp2, LTO1, Cyp2a12, Or6c35, Sh3kbp1, Xbp1, Purb, Mtfr1l, Otogl,
Tbx20, Map6d1, Gtf2h4, Smarcb1, Zar1, Gm7489, Nploc4, Il18, Nfrkb, H2ac1, Wdr73, Asph, Iglj2, Thsd1, Cp, Gatad2a, Fshr, Rhcg, Grifin, Frk, Defb1, Insm1, Cstf3, Il4ra, Asic4,
Or9s14, Gfra2, Smg5, Chn1, Fdft1, Elf3, Or8c9, B4galt2, Fscn1, Cldn1, Ttll1, Tslp, Klrc1, Csk, Mrpl4, Fbxo7, Pdilt, Trak2, Prr29, Nt5c3b, Nbn, Or8g19, Tymp, Ccl7, Clrn1,
Lmtk2, Rsph3a, Ugt1a10, Carm1, Skap2, Cux1, Nrip3, Rassf4, Rapgefl1, Asb7, Kcnh1, Xkrx, Stx5a, Asah1, Hdgfl1, Actl7b, Ccdc7b, Oas1e, Iglj3, Gnb2, Rnf7l, Rsbn1l, Efcab12, Trim35, Pglyrp1,
Tcfl5, CK137956, Lama3, Ddx17, Chd4, Fam240b, Myl12b, Usp2, Preb, Majin, Terf2, Magt1, Trmt10a, Ttc23, Slc30a7, Bcam, Palb2, Manba, Trim13, Atp6v0c, Arnt, Cers6, Srarp, Msmp, 4933402D24Rik,
Fscn3, Rps13, Hes3, Tgtp1, Dll4, L1td1, Slain2, Gm7324, Ptpn12, Cd1d1, Or6y1, Kpna7, Serpina1b, Izumo1r, Itga6, Nedd4l, Sema3d, Aqp9, Trim8, Cacna1i, Igkv6-15, Grap2, Catsper2, Or10j3, Rbm14,
Rnf6, Slc6a7, Adipoq, Ptpn3, Cited2, Cimip4, Ipo4, Kifc1, Ppp1r1b, Hmgxb3, Tmed2, 2410137M14Rik, Parm1, Cpt1c, Itgb5, Efemp2, Fuca1, Jag1, Bbs2, Mrpl53, Ephb6, Riok3, Kdm5c, Rftn1, Lyzl6,
Cox4i2, Necab3, Tctn1, Zfp800, Gstm7, Cyp2j6, Ell2, Glra3, Or7g25, Rbm3, Ift74, Psmd5, Gdpd5, Rdh11, Wwtr1, Usp28, Snx27, Adam15, Nobox, Ddx31, Wls, Cd36, Fat2, Rims4, Nectin2,
Trgc2, Tex13a, Cdo1, Neurog1, Krtap31-3, Ampd1, Ccdc134, Ms4a14, Abcb1a, Ccl3, Klf15, Casp16, Ttc19, Krtap12-20, Lrp1, Becn2, Mat2b, 4933428M09Rik, Doc2g, Hnf1b, Agtpbp1, Mab21l1, Rnf207, Lrfn3, Pik3ap1,
Sike1, Klhl17, Antxrl, Ctcfl, Aspscr1, Jrkl, Slc12a3, Ddx21, Pxmp4, Ttll9, Rbm18, Pphln1, Ap3b1, Serpinb7, Kcnc1, Arel1, Ap1g1, Clpp, Cyp24a1, Henmt1, Chsy1, Wdr49, Mapk1ip1l, Rnf216, Rnf32,
Tmem200c, D17H6S53E, Megf10, Btg3, Prrg1, Slc35g1, Tas1r3, Tdrp, Clca2, Trpc5, Zfp574, Dbf4, Dexi, Pus7, Zmym6, Or10g6, Trgv4, Tspyl5, Calm3, Son, Prelid2, Parp12, Foxp2, Polr3f, Mup3,
Bcr, Dnase1, Spsb3, Ankrd27, Ankrd9, Aspn, Cep19, Olfm1, Igkv3-12, Igf1r, Matcap1, Cd55, Muc5ac, Flt4, Ift27, Dusp13, Gsx1, Eral1, Zbp1, Ighv1-67, Sypl1, Tmem210, Mertk, Ercc2, Nr5a1,
Cyld, Dusp11, Itpripl1, Golim4, Cit, Magee2, Tfap2d, Pank3, Ifi44l, Kcnh8, Scrn1, Or5k14, Zfp985, Ceacam3, Fbxl4, Or8b51, Cklf, Clec4a1, 1700010B08Rik, Rybp, Klk1b9, Cep135, Mmp20, Mkrn2os, Odf1,
Opa1, Gm26620, Dennd2c, Rab5if, Gata6, Cyp4f14, Dmxl2, Dusp18, Ifitm5, Dus2, Tnk1, Map1lc3b, Lrrc51, N4bp2l2, Mindy3, Sfxn1, Amigo1, Exosc10, Ptpa, Sema4a, Ubox5, Batf, Samd3, Camk2b, Frrs1l,
Zfp141, Ifih1, Lysmd2, Smg6, Lrp5, Opn3, S1pr4, Slc7a2, Galntl6, Klhl4, Ranbp3, Gldc, Hscb, Poli, Zic1, Pllp, Ly6g5b, Atp1a3, Clip2, Mtmr10, Clk4, Dlx5, Gm16485, Fndc1, Hrh1,
Esrrb, Dnali1, Esx1, Nt5dc1, Lrch4, Eid2b, Or5aq1b, Cyfip2, Dusp4, Tspyl3, Zfp462, Atl3, Smad4, Atp6v1e2, Mapk14, Chchd1, Agpat2, C1rl, Cnga4, St7, Cnbd1, Siglech, Clba1, Plekhj1, Atl2,
Unk, Pcbp1, Teddm2, Cartpt, Arcn1, Nox3, Gm11116, Tomm40, Zmat4, Slc2a1, Btnl10, P2ry1, Bscl2, Rps18, Sft2d1, Armh2, Wbp1, Map2k4, Myo15a, Tenm2, Mgst1, Clec10a, Dph1, Bex2, Cfap47,
Nup107, Rbm24, Slc25a20, Zfp658, Gm8108, Batf3, Cwc22, Tmem192, Togaram1, Dhx8, Ceacam19, Rsu1, Smim18, Atp5mj, Phyhip, Tspan13, Rnf40, Ptgs2, Vps18, Lefty2, Eaf1, P4ha1, Prxl2b, Ngrn, Atp6v1d,
Naa25, Igfals, Acsbg2, Mapk7, Gm5941, Gm17019, Acnat1, Ctse, Pacs2, 2010315B03Rik, Ung, Aldh1l2, Rbm15b, Or7c19, Btbd10, Pgam1, Nat14, Edem2, Bsdc1, Fam180a, C1rb, Prr3, Tbx21, Ppm1g, Pole3,
St8sia1, Iglc4, Or52b4i, Tmem147, Or4c109, Dkkl1, Tstd1, Lsmem1, Ano1, Adprs, Sdhc, Oxsr1, Nppc, Phldb1, Lipi, Arx, Npsr1, Cmpk2, Slc25a5, Ankrd34b, Hsd17b7, Smok2b, Eif1ax, Kif26a, Ist1,
Atf6, Tm9sf1, Ccnk, Twnk, Nudt3, Bcl7b, Wfikkn1, Hoxa7, Ssna1, Gm10300, Psmb4, Cmc1, Pxn, Zdhhc17, Crybb1, Babam2, D430041D05Rik, Gmfg, Tbx6, Nqo1, Mrps27, Alkbh7, Maml1, Nxt1, Ang,
Esp23, Rpn1, Zfp277, Ywhag, Timm8a2, Or8j3b, Orc1, Ppp1cb, Slc2a5, Anks6, Kctd13, Ppef1, Kdm6a, Ing5, Or8k38, Abca14, Tfpt, Prr36, Anxa8, Peli3, Trappc3, Septin2, Spata16, Ntrk3, Gm4861,
Or2t47, Tmem130, Asb9, Ifna2, Eapp, Hcst, Acadm, 1700049E17Rik1, Psg19, Ccdc167, Csde1, Wnt2b, Ralgapb, Vmn1r89, Gapvd1, Asb14, Lrrc8d, Gpm6a, Glycam1, Il22, Treml1, Usp53, Zxdc, Six6, M6pr,
Cdkn1a, Dbp, Rnf115, Toporsl, Ppib, Itga5, Pabir1, Axl, Psma7, Cd200, Ndufb11b, Tesk1, Smad7, Dpep3, Taf1a, Plxna2, Hes2, Clasrp, Sfta2, Myom2, Pgm2, Plcxd1, Zfp212, BC024978, Coasy,
Rnf181, F2rl1, Dtymk, Gip, Pkn3, Proca1, Ndufa1, Akr1c14, Urgcp, Sh3bp4, Drc12, Cep295, Prf1, Crtc2, Garin4, Chordc1, Myo10, Fam162a, Slc17a4, Abi2, Gjd4, Zfp229, Art2b, Defa29, Eps8l2,
Eif1ad10, Tspear, Kcnip1, Fam171a1, Slc6a5, Camk4, Gsta5, Bmp6, Washc3, Sap30l, Matn3, Hpdl, Lpar2, Rab34, Insig2, Gab3, Magel2, Clic1, Tlr12, Ttc5, Ccdc163, Synpo, Wnt9b, Zfp697, Kcnn2,
Tspan31, Insc, Kctd17, Tyw5, Or10q1, Cox15, Tpst1, Tgm3, Rps6ka4, Foxred2, Fbxw10, Mdfi, Mzt2, Adora2b, Slc7a9, St3gal2, Gm42878, Timd5, Zmynd19, Kng2, Fpr2, Cfap119, Lrrc8b, B230217C12Rik, Prkci,
Padi4, Bop1, Fxyd1, Msmo1, G2e3, Il20rb, Or51e2, Trex2, Copb1, Tent2, Dnah7b, Rabgap1, Ccni, Ttc14, Snrpc, Gata3un, Fis1, 4930544L04Rik, Ntn3, Grik4, Mkx, Qsox2, Proz, Brox, Ndufaf1,
H2-Ab1, Ahctf1, Mep1b, Krtap3-1, Pi4k2a, 4933408J17Rik, Vmn2r110, Tbc1d25, Tmem108, Nap1l1, Nphp1, Zc2hc1a, Siae, Cytl1, C2cd2, Mei4, Foxm1, Slc35f3, Trgv5, Gpr183, Farsb, Sdk1, Dazl, Vmn1r39, Ttc39b,
Elac1, Nfkb2, Tram2, Slc22a28, Wnt3a, Asb8, Surf4, Or4a69, Mib2, Rnf169, Arl8b, Niban2, Dock2, Ints3, Ago1, Ndrg1, Lpcat2, Or12d13, Cpsf2, Zfp708, Fbn2, Ttc32, Mast3, Sbds, Gmnc,
Or52r1c, Cep72, Apc, Galk1, Man1a, Bcl6, Cyp2j12, Abo, Itih1, Rbm4b, Ttc16, Eps8, Speer4c2, Agxt, Prss58, Btbd1, Vps52, Vmn2r61, Prr18, C1ra, Ly6g6e, Bmyc, Anp32e, Agtr1a, Tmem170b,
Nbr1, Trav13-5, Araf, Txndc2, Apbb1, Igkj3, Prdx4, Ficd, Orc6, Glrx5, Mrpl30, Bhmt2, Hao2, Eif2d, Ube2j1, Pou4f2, Or5an1c, Tubb3, Ogg1, Zeb2, Nuggc, Atxn7l2, Wdr13, Hook1, Naa50,
Zfp322a, Erp27, Agk, Gm9949, Echdc3, Lypla1, Pex19, Neurod4, Ppp1r16b, Ugt3a1, Mfap3, Lepr, Myo1e, Kcnq2, Kcnrg, Cdc50a, C9, Spink4, Tbc1d13, Tbc1d4, Eif2b1, Rasl11b, Rab36, Lmntd2, Cab39,
Tnfsf8, Emc2, Kmt2e, Chn2, Nkx3-1, Crocc2, Gm29427, Hba-a1, Phactr1, Zfp352, Oacyl, Smim19, Mrps5, Lrrc59, Wfdc15a, Mettl21a, Fbxo48, Msantd1, Mrpl3, Or7g34, Prrx2, Scgn, Ttc17, Hspg2, Ogt,
Taar7b, Xiap, Ctnna1, Gm13274, Dnajb6, Rps23, Spdye4a, Crmp1, Iqank1, Hlf, Phldb2, Aida, Esco2, Gk5, Pbx4, Slc43a2, Rnf170, Tnn, Phox2a, Igkv10-94, Sema6a, Ccnd3, Mepe, Ss18l1, Senp2,
Amn1, Chd8, Smchd1, Psg16, Osgin2, Tnnt1, Cenpv, Cox5a, Gm3264, Mau2, Tbp, Kcnj2, Fmnl3, Leap2, Cbr2, Hs3st1, Ddx1, Cstad, Mthfd1, Nol4l, Pithd1, 1700019A02Rik, Or1e22, Kcnq1, Akr1cl,
Pgap1, Fig4, Zkscan8, Ensa, Trappc4, Cbl, Prpf3, Maneal, Ncoa6, Gna14, Mybpc2, Tmprss6, Ifi30, Eng, Syngap1, Csf3, Ak7, Pex5l, Lrrc14, Dbndd2, Tbc1d22a, Fgf8, Sec24a, Stn1, Ifit2,
Lsm4, Mrps21, Nalf1, Or55b10, Lpcat3, Sp3, P4hb, Ceacam1, Gatad1, Gabarapl1, Nf2, Mamstr, Cdc73, C1qtnf6, Kiaa0100, Ptprq, Ryr1, Spata1, Samd10, Unc13c, Mrpl49, Vwa1, Cct2, Hjurp, Klk1b22,
Bin2, Ccdc152, C3ar1, Or8b43, Agbl2, Slc17a2, Nkx6-1, Eif4b, Tpbgl, Ppm1a, Pcyox1l, Ephx2, Slc25a11, Cdiptos, Ankrd24, Tmem121b, Zfp667, Thy1, Necap2, Irf4, Rpl7a, Aurka, Cop1, Usp32, Gm13199,
1700001O22Rik, Traj46, Ormdl1, Ca14, Cnbd2, Usp43, Zfp518a, Ankrd40, Hilpda, Zw10, Inpp1, Bcl2a1b, Cxcr1, Isca2, Cpn2, Mmd, Pcgf6, Exosc7, Bet1l, Tjp3, Rab3il1, Zfp629, Tcerg1l, Galr3, Disp3,
Psma4, Stox1, Crym, Itga2, Sspn, Gli2, H4c1, Gja10, Tra2a, Arglu1, Caml, Nipal3, Fads3, Fbxo30, Mta3, Ltn1, Angel1, Zgpat, Tmem132e, Zfp637, Ltbr, Cxcr5, Yipf4, Hnrnpul1, Trappc3l,
Rnf220, Aldh2, Zbtb46, Calu, Scn4b, Tnks, Phxr2, Wwc2, Eny2, Vstm2l, Nebl, Corin, Cd22, Kif13b, Map9, Rpe65, Sfswap, Samd5, Mn1, Vav2, Sox11, Fyn, Casp1, Slc27a2, Atg4c,
Dkk3, Cldn34b1, Lyz2, Alx4, Rab24, Pcdhgb6, Masp2, Ncaph, Dtna, Kcnk9, Sgo2, Haao, Slc25a12, Bltp3a, Ccndbp1, Methig1, Ttc21b, Tmem238, Tsc2, Cox7b2, Npr3, Cthrc1, Tor1a, Dipk1a, Prkar1a,
Npcd, Vmn1r8, Fgd4, Slc52a3, Ptges3l, Chrna10, Nop10, Ifrd2, Ypel1, Fam133b, Pogk, Traj6, Ripply3, Oxsm, Fkrp, Kctd5, Ttbk1, Snap29, Slc22a26, Ctnna2, Rwdd4a, Acp7, Gm10840, Psg17, Aqp7,
Kif3c, Hexim2, Lce3f, Efhc1, Wdr6, Sowahc, Pla2g12a, Mpst, Clps, Slx4ip, Fcrl2, Adig, Or6z5, Ifitm10, Noxo1, Or51b6b, Slc51b, Gm10188, Synpr, Iqgap3, Suco, Dym, Gm16503, 2610042L04Rik, L3mbtl4,
Lzic, Mafk, Fgd5, Crip1, Stxbp6, Mki67, Gm7247, Or6f2, Atp6v0b, Miox, Deptor, Mtch1, Clpb, Gpr162, Hagh, Nkx3-2, Or13p10, Ddx39a, Actr1b, Slc9a5, Ddc, Rai2, Vmn1r59, Gins1, Pilrb2,
Map3k4, Agbl4, Commd3, Dnmt3a, Gm5901, Mrps23, Cldn19, Rangrf, Cdkn2b, Klk1b3, Cwc27, Ssx2ip, Tek, Mgat1, Adgrf1, Retn, Jund, Atp6v0a4, Trbv1, Utp23, Cacna1s, Polr3h, Myadm, Mgat4a, Nyap2,
Krt9, Wsb1, Or1e30, Fpgt, Gm42715, Garin1b, Fastkd1, Pik3r1, Ly6g6d, Themis3, Slc2a9, Ddo, Igsf9b, Traj53, Cfap61, Scgb1a1, Ccdc160, Or5an9, 4930474N05Rik, Ntn4, Hgfac, Rnf225, Zfp275, Nepn, Gnaz,
Erich2, Slc35e2, Dclre1b, Maea, Adam33, Phospho2, Fgfr1op2, Ppy, Smyd4, H1f4, Dusp23, Rpl36a-ps1, Zfp507, Cacnb2, Gart, Rars2, Gmppb, Gm10271, Zfp459, Arhgap22, Stk38l, Tmtc2, Smarce1, Dppa4, Slamf6,
Med9, Lrfn5, Ucp1, Ackr3, Trbv3, Zfp72, Ppp4r3a, Ccr2, Mgll, Kif23, Clta, Wnt3, H1f2, Rgs2, Csad, Cog2, Tnfsf18, Dlgap4, Cracr2b, Ddb1, Krtap19-4, Lhcgr, Slc27a3, Kcnt1, Strbp,
Inpp5a, Gml, Sfrp5, Gje1, Ccdc182, Myorg, C8b, Vwa3a, Efcab7, Trbj1-3, Rpl22, Fam107b, Chac1, Cavin4, Gm29609, Slpi, Or10g3b, Tbrg4, Vmn2r57, Grb10, Nop9, Afap1, Tenm3, Zfp52, Ccdc61,
Lrrn1, Glce, Galnt16, Frmd5, Rnf17, Or12j2, Cfap69, Tpmt, Zhx2, Krt17, Cpxm1, Gbp5, Ddias, Prss48, Apcdd1, Trim36, Usp30, Tgfbr3l, Cyp4a32, Or51v14, Mbd6, Cggbp1, Krt72, Arl5b, Rnaset2a,
Trbv23, Traj45, Kif16b, Apobec2, Hemgn, Syne4, Tas2r115, Atp6v1g3, Zfp612, Zbtb24, Neurod1, Sec63, Igkv19-93, Spindoc, Zfp956, Nps, Myl9, Mrpl10, Tpm4, Spast, Ighv1-74, Tmem60, Vmn1r4, Gm14569, Sf3b4,
Abi1, Krt86, Lsm2, Arhgef6, Nxn, Gria1, Dnajc10, Akr1c19, Slc16a10, Spg21, Abca3, Or6c3, Vkorc1l1, Trip6, Hipk3, P2ry12, Tcaf2, Ubash3a, Nagpa, Slc38a2, Tent4a, Fry, Rprd1b, Cecr2, Stk26,
Patl1, Oaz3, 1110004F10Rik, Tmem47, Gpr132, Bnc2, Armc6, Tmem238l, Gdi1, Tmcc2, Upk3bl, Entrep1, Tns1, Igdcc3, E030018B13Rik, Lipg, Prdx5, Mab21l3, Cbarp, Tfdp1, Tmem125, Serf1, Mri1, Nolc1, Xtbd1,
Arl14, Ros1, Clock, Esp24, Smurf2, Dnaaf10, B3gnt8, Txndc15, Kidins220, Mbl2, Esco1, Zfp871, Hoxa4, Ccdc180, Epha4, Evi5l, Hmgcl, Meaf6, Adh4, Fxn, Wdr91, Tm6sf1, Spmip6, Mindy4b-ps, Tmem200b,
Mrps26, Pou5f2, Klra17, Cacng3, Clec4a2, Gm10309, Or2t43, Trbv30, Tex13c2, Oas3, Mknk2, Marchf4, Ttll11, 4930544G11Rik, Polr2d, Dmrtc2, Pspc1, Kpna3, Gpd1, Tex29, Myo19, 4933427D14Rik, Cpq, Cldn9, Traj20,
Mb, Tmem115, Srgap3, Hykk, Nrip2, Kbtbd3, Nt5e, Gapdhrt, Nrbp2, Dsg2, Wdr83os, Scrn3, Nrap, C8a, Glcci1, Hmgcs1, Lrrc46, Il1f9, Scpppq1, Tpm3, Zdhhc20, Irgm1, Dusp21, Flvcr1, Surf1,
Zfp653, Abhd17a, Dpf1, Lair1, Eif4e2, Prss40, Ufl1, Exoc5, Lrriq1, AB124611, Iqcf3, Pde8a, Lcn6, Tesc, Vcpip1, Plbd1, Efl1, Ptprn, Ifna7, Nt5c3, Agrn, Bpifa1, Rrp36, Arhgef1, Pabpc6,
H2-M11, Slc15a5, Gemin2, Htr2a, Gpr156, Nr1i3, Cpz, Traj41, Myl2, Cwf19l2, Npnt, Eif2ak1, Abhd14a, Cpsf7, Anxa9, Fastkd2, Iqcm, Afg1l, Ferry3, Pygb, Arhgef26, Iars1, Gm3625, Rab3b, Bcl2l15,
Cr1l, Phf5a, Mcts2, Lrrc73, Ndufa3, Krt90, Dennd2a, Alkbh2, Col6a2, Pramel24, Nob1, Atp10d, Onecut3, Dscaml1, Gpam, Ccdc121rt2, Atp2b1, Tas2r104, Hrnr, Smim35, Utp4, Siah2, Xrcc1, Or6c216, Tacc3,
Cbr1, Igkj2, Enox1, Kdm5a, Apbb3, Gm8797, Gm2381, Atg2a, Mgst3, Platr25, Ighv1-19, Cox5b, Harbi1, Bysl, Gm10267, Ighv2-6-8, Cimap2, Ncam2, Spaca9, Hbb-y, Ccdc40, Rmdn2, Or7r1, Acp6, Pask,
Ltv1, Ctnnbip1, Prss34, Pcmt1, Cfhr1, Cend1, Dnmt3b, Muc2, Clgn, Or8h10, Lrrc45, Gm20830, Ap1g2, Fap, Smarca1, Nab2, Exosc4, Tarm1, C1galt1, Or4k47, Pdss1, Cenpn, Gramd2a, Gm9776, Cyp2c67,
Scn2a, Pdgfd, Eif3d, Abhd15, Ddost, Clnk, Zfp35, Aipl1, Cpsf1, Zfp974, Zpbp2, Fer1l6, Vmn1r57, Exoc2, Crxos, Cdk6, Zfp689, Tchp, Lrrc9, Shc4, Ptgr3, Slc6a20a, Mroh9, Traj19, Smtnl2,
Lrrk2, Hck, Dars2, Ranbp9, Pnma8b, Csrp3, Inafm1, Tmem198, Rnf138, Dchs2, Gm13275, Acox1, Ghrh, Flywch1, Myo9a, Krt32, Laptm5, Otop2, Ccdc110, Mfrp, Ubn1, Jade3, Chil4, Zfp385c, Rtl8c,
Slc38a1, Fzd1, Ifi206, Trp53tg5, Ctxn1, Mier3, Gns, Panx1, Mfng, Acp2, Pla2g1b, Mepce, Fgf9, Pdcd6, Anxa11, Mettl18, Clec14a, Vcf1, Kcnh4, Dnajb13, Or5p79, Rcan3, Pomc, Gdf9, Crybb3,
Nomo1, Commd8, Ash2l, Pced1b, Bhmt, Pkhd1l1, Dtd2, Gm11032, Scd4, Sgcg, Galr1, Smad2, Zcrb1, Serpinb6a, Gem, Lrrc26, Prdm11, Dnajb8, Gtf2h1, Runx2, Gm614, Cnga2, Cdc50c, Mcub, Arpc2,
Trim63, Tbc1d21, Ube3c, Gm28053, Zfp715, Th, Zc3hav1l, Ift52, Crygb, Gdf7, Brpf3, Trim21, Unc45b, Orai1, Pate11, Tmem65, Nup205, Adam3, Rps25, Prss28, Lacc1, Huwe1, Defb12, Fpr-rs4, Liat1,
Tfg, 2310002L09Rik, Or11a4, Apoc1, St6gal1, Pglyrp2, Svopl, Inmt, Srrm3, Thg1l, Csf2rb, Slc10a4-ps, Dnajb14, Cdk15, Igkv20-101-2, Gm10283, Ahrr, Igsf5, Med18, Npepl1, Ripply1, Srsf4, Glt6d1, Or51b6, Nkd2,
Ptcd2, Gm20481, Trim67, Gm12695, Champ1, 4930524J08Rik, Tmpo, Zfp64, Sun2, Lynx1, Acvr1, Anp32a, Zdhhc19, Fam3a, Ergic3, Gtpbp2, Fam184b, Higd1b, Trmt1, Zbtb37, Tifa, Ccn3, Zfp930, Ect2, Arfgap2,
Grep1, Zbtb1, Mcl1, Baz1a, P3r3urf, Rrp1b, Gpt2, Grik1, Gm9758, Jakmip1, Chsy3, Glrx3, Rln3, Abcc5, Tcp1, Gcnt3, Arsb, Pigv, Or10ak7, Acsbg1, Cilp2, Wtip, Amelx, Srsf2, Lrrc63,
Uchl1, Gcnt2, Upk1a, Jakmip3, Prr5, Zfp959, Slc45a4, Ikzf3, Ovol2, C8g, Cdkl3, Card19, Ankmy1, Sirt7, Pde11a, Gm3411, Arap3, Htr1b, Stimate, Hfm1, Elovl7, A830031A19Rik, Ca1, Cyp21a1, Ppp1r8,
Cdcp2, Trgv1, Prr19, Pcdhb8, Triap1, Pfkl, Zap70, Zmym3, Or10a48, Prob1, Cpe, Zkscan1, Tlcd3b, Cenpl, Rcbtb1, Or4c11, Kdsr, Try5, Zfr, Disp1, Rnpepl1, Mtfmt, Itgae, Bin1, Cep55,
Tmeff2, Oas1c, Ifna4, Or5p53, Pgrmc1, Map3k3, Ptn, Cpb1, Tpx2, Mrpl42, Cyp1a2, Cab39l, Klhl13, Defb5, Zbtb12, Gabra4, Arl4a, Kif1c, Rbm28, Uevld, C130050O18Rik, Cdkn2a, Slc3a2, Nbdy, Gpbp1,
Topors, Ccnb1ip1, Sccpdh, Mrgbp, Myo1g, 9430069I07Rik, Vps37a, Crtac1, Acsl4, Mapkapk2, Cdk2ap2, Zfp51, Catsper3, Arrdc3, Zfp970, Dnaaf4, Ctf1, Prox2, Gm4779, Ramp3, Prodh, H2-T22, Tubgcp6, BC061237, Bag1,
Ddah2, Ttc6, Dnah5, Acad10, Tmem138, Kat5, Pom121, Radx, Mgat2, Chil5, Pelo, Rer1, Naa38, Dazap1, Azin2, Smpd5, Ccdc57, Sertad4, Eftud2, Bicd2, Gcfc2, Sco1, Ppp1r27, Lyplal1, Secisbp2l,
Ywhae, Gm20696, Gsc2, E2f7, Nat8f4, Ndufaf7, Dhrs13, Phf20, Rc3h1, Nae1, Ndufaf6, Fam110c, Alg5, 4931429L15Rik, Zbtb18, Mplkip, Wdr37, Bcorl1, Ankrd22, Wasf1, Oaz2, Smim1, Ier3, Gm10721, Zdhhc4,
Hs3st5, Vcp, Lonp1, Calcoco1, Hdac6, Sp6, Mtrex, Tmem237, Asl, Bhlhe22, Grm2, Rpl17, Glb1, St3gal6, Fer, Ubxn2b, Tbc1d2, Arhgef2, Nprl3, Ssc4d, Adgrg3, Hadhb, Sdhaf2, Rgs22, Ikbkb,
Ighv15-2, Glipr1, Colgalt2, Micu2, Sv2c, Smok3c, Slc16a7, Siral2, Ccdc179, Tmc5, Gucy1b2, Tmem94, Dnaja3, Hcfc1, Cntln, Fmnl1, Trmt13, Rrs1, Epb41l3, Insyn2a, Igkv6-17, Abcb1b, Napa, Cdv3, Gm17651,
Yars1, Rpl23, Rex1bd, Col6a4, Cacng7, Nfkbie, Slc39a4, Actl7a, Cyb5b, Dact2, Dlg2, Elp6, Selenoi, Actc1, Pard6g, Cxcl9, Tmed4, Eefsec, Edrf1, Slc19a3, Cdx1, Pnisr, Hdac7, Srsf11, Mcpt8,
Nacc1, Nkain2, Ank3, Nrip1, Traf2, Ldlrad2, Astl, 1700029H14Rik, Hdlbp, Snapc2, Bsn, Kprp, Arhgap19, Efcab6, Trim59, Gspt1, Rala, Or12d16-ps1, Htatsf1, Paqr7, Snrnp35, Strn3, Cyp2c39, Vmn1r51, Nagk,
Cd53, D630045J12Rik, Kif3a, Or5w17, P2rx7, Alg6, Prl5a1, Sertad1, Gm10277, Tsr3, Wdr81, Sox14, Klhl10, Crim1, Ablim3, Syne2, Vmn2r65, Syt1, Rad9a, Gm26938, Chchd7, Irf7, Ibsp, Tox4, Etaa1

Transcription factor: Ctcf (CCCTC-binding factor)
